Organism: Nakaseomyces glabratus CBS 138
Source: Candida Genome Database phenotype annotations

Genes whose perturbation gives this phenotype (1):
- CHS3B (CHS3B): null, haploid, classical genetics PMID:21453325

Phenotype: resistance to chemicals: decreased (nikkomycinZ)
Parent terms: is a resistance to chemicals: decreased
